Organism: Homo sapiens
Source: Harmonizome dataset NURSA Protein Complexes
Set type: protein complex
Association: protein-protein complex associations by identification of protein in complex recovered using IP-MS
Measurement: protein complex by immuno-precipitation followed by mass spectrometry

Genes (87):
ABCA1, ACTB, ANXA11, ARAP1, ASAP2, ASB2, C4A, CALML5, CDS1, CIZ1, CSTA, DAXX, DCD, DRC12, DSG1, DSP, EEF1A1, EML4, FABP5, FAF1, GAPDH, HNRNPK, HSP90AB1, HSPA1A, HSPA1L,
HSPA5, HSPA6, HSPA8, HSPB1, HSPD1, IQGAP1, LMNA, LOC100287808, LRR1, LYZ, MAD1L1, MAP3K7, MED1, MED17, MED20, MED30, MED4, METTL3, MYL6, NDRG1, NPM1, NUCLEOLIN, NUDT19, NUMA1, OR5F1,
PACS1, PACS2, PBRM1, PCBP1, PDCD6, PIP, PUF60, PUM1, RBBP4, RPL12, RPLP0, RPLP2, RUVBL1, S100A7, SBSN, SEPTIN9, SFPQ, SMARCC2, SMARCE1, SNED1, SNX8, TAB1, TAB3, TFG, TUBA1C,
TUBA4A, TUBB, TUBB2A, TUBB3, TUBB4B, TUBB6, UBC, UBQLN1, VCAN, VIM, WDR37, ZBTB22

Gene list: BL900 (IFFO1)
